GO term: TORC1 complex
Species: Candidozyma auris
Database: Gene Ontology annotations
Description: A protein complex that contains at least TOR (target of rapamycin) and Raptor (regulatory-associated protein of TOR), or orthologs of, in complex with other signaling components. Mediates the phosphorylation and activation of S6K. In Saccharomyces, the complex contains Kog1p, Lst8p, Tco89p, and either Tor1p or Tor2p.
Identifier: GO:0031931
Synonyms: nutrient sensitive complex; rapamycin and nutrient-sensitive TOR complex; TOR complex 1; TORC 1 complex; TORC1
Parent terms: is a TOR complex
Aspect: cellular component
Evidence codes: IEA electronic annotation

Genes annotated directly (1):
- CJI97_003775: part of, IEA
